# Alobar Holoprosencephaly

Organism: Homo sapiens
Source: Enrichr library GeDiPNet 2023
Set type: genes associated with a disease
Resource: http://gedipnet.bicnirrh.res.in/

Genes (16):
CDON PTCH1 GAS1 SHH ZIC2 STAG2 CRIPTO FGF8 DLL1 NODAL GLI2 DISP1 TWSG1 FOXH1 TGIF1 SIX3
